# DRAP1 (DR1 associated protein 1)

Organism: Homo sapiens
Source: ChEA3 tissue library, osteoblast
Content: genes co-expressed with the factor in samples of this tissue

Co-expressed genes (300):
EFHD2, PFN1, MYDGF, FOSL1, PPP1R14B, PDAP1, TOMM34, MT2A, MSRA, SACK1G, RASSF1, CDC37, RP11-424C20.2, SART1, PAK4, TAGLN3, FKBP1A, PROB1, MT1E, FXYD5, RNF126, ALYREF, LRWD1, PPAN, GIPC1,
EIF5A, TPM3, ORAI1, SPHK1, PSD4, GNB2, ARPC1B, TNFRSF12A, EPN1, HMGA1P1, ATAD3A, COTL1, MT1X, RPSAP54, TGFA, ACD, SIPA1L3, CLPP, UBE2M, MT1M, POLR2E, DOCK2, FAM110A, BCL7B, WTAPP1,
PPP4C, PKMYT1, SPDL1, ZMYND19, XDH, PRPF31, GNB1L, TOMM40, DPF1, LMF2, MMP1, TBC1D10B, ADRA1D, GPR4, CLN6, HMGA1, CHMP6, OAZ1, GAL, PPIB, PCBP1, RP11-159J3.1, IVL, EBNA1BP2, NOC2L,
GALE, CDCA4, CYCSP39, CRISP3, MTND1P35, GALNT6, EIF4A1P4, RAB1B, GTF2F1, GOT2P2, LPXN, CLDN4, RP11-457D20.1, RP11-234B24.6, RANBP3, CCDC137, HOMER3, CLIC1, GMPPB, PSMD8, KXD1, FAM86DP, TMEM222, FRMD3, UCN2,
CUL1P1, TREX1, VEGFC, STUB1, CCDC124, EIF4EP3, GAPDHP40, SPHKAP, PSG5, ACTBP2, POTEJ, RRP1, RAB3B, TRAF2, ZDHHC12, C2orf69P2, CHCHD3P2, HSPD1P15, KB-1090H4.2, ATP5PDP1, PRSS3, ACOT7, MLF2, ABHD17AP9, CBX1P4,
CTD-2533G20.1, LCE2B, OR10G5P, PRR13P4, RP11-170N16.1, RP11-434D2.11, RP11-583F24.6, RP11-598O12.1, RP5-984P4.1, RPL12P48, RPL21P47, RPL30P10, RPL35AP15, SAPCD2P2, TMEM161BP1, ZNF92P2, AVP, CASP3P1, MIMS3P, HNRNPA1P2, HNRNPCL4, NDUFB11P1, RP1-232L24.2, RPS26P56, TRBV11-3,
LINC00265-3P, XRCC1, GFUS, CIB1, MMP3, PSPC1P2, SDF2L1, REN, HMGA2, LRRC38, TMUB1, LMAN2, PYCR3, CBR1, LDHAP3, SMAGP, MDH2, CTB-50L17.10, RPL12P26, KYNUP1, TCF19, IKBKG, ARF1, LYPLA2, CMTM7,
DAMA-236L13.20, GK, SGTA, PRXL2B, CH17-12M21.1, MEMO1P3, RP11-18B16.1, RP11-451F20.1, DAZAP1, KRT8P18, TELO2, TUBB6, MYD88, ADRM1, HAUS8, YBX1, TOX2, CAMK1G, DYNLL1P6, RP11-262M14.2, SLC35F3, RAD23A, ABT1, PSMC1P2, RGS19,
PRSS1, SSR2, UBE2SP1, KIFC3, SMTN, ARHGDIA, RP1-203P18.1, SRSF9, NPM1P22, MRPL4, SIRT6, TMEM11, DDX54, AC096579.13, ZFPL1, TRAPPC1, RP11-466J24.1, RAB5C, RP4-792G4.3, SNRPGP2, RPS26P43, ASCC2, TRAT1, TAFA3, MAP3K11,
SZRD1, DPM2, GRB7, GAPDHP37, RIN1, ERF, DDA1, RFLNB, S100A6, ARF5, HGH1, CPXCR1, HMGB1P42, SEC13, DGKZ, TFPI2, THOP1, RRS1, RPS6KA4, KRT19P1, RHOG, ERCC1, NGF, ARPC1A, ADISSP,
ID1, RP11-333A23.2, RPSAP53, MT1H, TUBAP2, MT1B, PSG8, NPM1P45, RPL5P8, C1QTNF2, RBM42, RAB35, RP11-321N4.5, KISS1, NOG, CHLSN, PEMT, ZNF672, TONSL, AC019097.7, ABHD11, NUBP1, TMEM252, ICAM3, HSPA9P1,
NT5C, UBL4A, SLC35B1, SRSF7, BTBD6, PLEK2, ANKRD54, PLCXD1, STARD8, PES1, HSPA8P8, ACTG1P12, CTSL3P, MANF, LCE2A, RP11-175E9.2, GAPDHP67, NPM1P23, GAS2L1, RPL23AP97, SF3B4, SINHCAFP3, LA16C-3G11.7, RP11-302M6.4, CRCP
